knee
Homo sapiens, Harmonizome dataset GeneRIF Biological Term Annotations

1: A joint in the middle part of the human leg that is the articulation between the femur, tibia, and patella; also: the part of the leg that includes this joint. 2a: The joint in the hind leg of a four-footed vertebrate that corresponds to the human knee. 2b: The carpal joint of the foreleg of a four-footed vertebrate. 2c: The tarsal joint of a bird. 2d: The joint between the femur and tibia of an insect. (BRENDA Tissue and Enzyme Source Ontology, BTO_0003595)

Set type: biological term
Association: gene-biological term associations from literature-supported statements describing functions of genes
Measurement: association by literature curation

Genes (119):
- ABCB1 (ATP binding cassette subfamily B member 1)
- ACAN (aggrecan)
- ACE (angiotensin I converting enzyme)
- ACTN3 (actinin alpha 3)
- ADAM12 (ADAM metallopeptidase domain 12)
- ADAMTS14 (ADAM metallopeptidase with thrombospondin type 1 motif 14)
- ADAMTS4 (ADAM metallopeptidase with thrombospondin type 1 motif 4)
- AGER (advanced glycosylation end-product specific receptor)
- AHSG (alpha 2-HS glycoprotein)
- AKT1 (AKT serine/threonine kinase 1)
- APOA1 (apolipoprotein A1)
- APOB (apolipoprotein B)
- ASPN (asporin)
- BAG6 (BAG cochaperone 6)
- BDNF (brain derived neurotrophic factor)
- BGLAP (bone gamma-carboxyglutamate protein)
- BMP7 (bone morphogenetic protein 7)
- BTNL2 (butyrophilin like 2)
- CALCA (calcitonin related polypeptide alpha)
- CALM1 (calmodulin 1)
- CCL2 (C-C motif chemokine ligand 2)
- CCL21 (C-C motif chemokine ligand 21)
- CCL5 (C-C motif chemokine ligand 5)
- CCN2 (cellular communication network factor 2)
- CD44 (CD44 molecule (IN blood group))
- CHI3L1 (chitinase 3 like 1)
- CHRNA7 (cholinergic receptor nicotinic alpha 7 subunit)
- COG5 (component of oligomeric golgi complex 5)
- COL2A1 (collagen type II alpha 1 chain)
- COL6A4P1 (collagen type VI alpha 4 pseudogene 1)
- COMP (cartilage oligomeric matrix protein)
- COMT (catechol-O-methyltransferase)
- CRP (C-reactive protein)
- CST3 (cystatin C)
- CTNNB1 (catenin beta 1)
- CTSB (cathepsin B)
- CXCL12 (C-X-C motif chemokine ligand 12)
- CXCL13 (C-X-C motif chemokine ligand 13)
- CXCL8 (C-X-C motif chemokine ligand 8)
- CYBA (cytochrome b-245 alpha chain)
- DEFB104A (defensin beta 104A)
- DEFB104B (defensin beta 104B)
- ENG (endoglin)
- EPAS1 (endothelial PAS domain protein 1)
- ESR1 (estrogen receptor 1)
- F10 (coagulation factor X)
- F3 (coagulation factor III, tissue factor)
- F5 (coagulation factor V)
- FAS (Fas cell surface death receptor)
- FASLG (Fas ligand)
- FSTL1 (follistatin like 1)
- GDF5 (growth differentiation factor 5)
- GSTM1 (glutathione S-transferase mu 1)
- HFE (homeostatic iron regulator)
- HMGB1 (high mobility group box 1)
- ICAM1 (intercellular adhesion molecule 1)
- IFNL1 (interferon lambda 1)
- IGF1 (insulin like growth factor 1)
- IHH (Indian hedgehog signaling molecule)
- IL18 (interleukin 18)
- IL18R1 (interleukin 18 receptor 1)
- IL1A (interleukin 1 alpha)
- IL1B (interleukin 1 beta)
- IL1RN (interleukin 1 receptor antagonist)
- IL4 (interleukin 4)
- IL6 (interleukin 6)
- INHA (inhibin subunit alpha)
- INHBA (inhibin subunit beta A)
- ITLN1 (intelectin 1)
- KL (klotho)
- LEP (leptin)
- LEPR (leptin receptor)
- LPAR1 (lysophosphatidic acid receptor 1)
- LRCH1 (leucine rich repeats and calponin homology domain containing 1)
- MATN3 (matrilin 3)
- MCF2L (MCF.2 cell line derived transforming sequence like)
- MIF (macrophage migration inhibitory factor)
- MMP1 (matrix metallopeptidase 1)
- MMP2 (matrix metallopeptidase 2)
- MMP3 (matrix metallopeptidase 3)
- MMP9 (matrix metallopeptidase 9)
- NFKB1 (nuclear factor kappa B subunit 1)
- NUCB2 (nucleobindin 2)
- OLR1 (oxidized low density lipoprotein receptor 1)
- PCSK6 (proprotein convertase subtilisin/kexin type 6)
- PEPD (peptidase D)
- PITX1 (paired like homeodomain 1)
- PLAU (plasminogen activator, urokinase)
- PLOD2 (procollagen-lysine,2-oxoglutarate 5-dioxygenase 2)
- PNN (pinin, desmosome associated protein)
- PON1 (paraoxonase 1)
- PRG4 (proteoglycan 4)
- PRKCA (protein kinase C alpha)
- PTGS2 (prostaglandin-endoperoxide synthase 2)
- PTH (parathyroid hormone)
- RHOB (ras homolog family member B)
- S100A8 (S100 calcium binding protein A8)
- S100A9 (S100 calcium binding protein A9)
- SERPINE1 (serpin family E member 1)
- SMAD3 (SMAD family member 3)
- SOX9 (SRY-box transcription factor 9)
- SPP1 (secreted phosphoprotein 1)
- SREBF2 (sterol regulatory element binding transcription factor 2)
- TENT5A (terminal nucleotidyltransferase 5A)
- TGFB1 (transforming growth factor beta 1)
- TIMP1 (TIMP metallopeptidase inhibitor 1)
- TLR3 (toll like receptor 3)
- TLR9 (toll like receptor 9)
- TMSB4X (thymosin beta 4 X-linked)
- TNC (tenascin C)
- TNF (tumor necrosis factor)
- TNFRSF11B (TNF receptor superfamily member 11b)
- TNFRSF1A (TNF receptor superfamily member 1A)
- TNFRSF1B (TNF receptor superfamily member 1B)
- TRPV1 (transient receptor potential cation channel subfamily V member 1)
- TTR (transthyretin)
- VDR (vitamin D receptor)
- VEGFA (vascular endothelial growth factor A)
- XCL2 (X-C motif chemokine ligand 2)
